Gene group: Immunoglobulin like domain containing
Species: Homo sapiens
Database: HGNC gene groups
Identifier: HGNC group 594
Parent terms: subgroup of Immunoglobulin superfamily domain containing
Child terms with annotated genes: Killer cell immunoglobulin like receptors (KIR) (18); Leukocyte immunoglobulin like receptors (LILR) (11); Sialic acid binding Ig like lectins (SIGLEC) (29); Pregnancy specific glycoproteins (PSG) (11); Basigin family  (3)

Members (101):
A1BG, ADAMTSL3, ADGRA2, ADGRF5, AMIGO2, AMIGO3, BTLA, CCDC141, CD160, CD19, CD200, CD244, CD47, CD84, CD96, CILP, CILP2, CNTFR, CSF1R, FCAR, FCER1A, FCGR1A, FCGR1BP, FCGR1CP, FCGR2A,
FCGR2B, FCGR2C, FCGR3A, FCGR3B, FCMR, FCRL1, FCRL2, FCRL3, FCRL4, FCRL5, FCRL6, FCRLA, FCRLB, FLT3, GP6, GPA33, ICAM1, ICAM2, ICAM3, ICAM4, ICAM5, IGSF1, IGSF23, IL11RA, IL12B,
IL18BP, IL18R1, IL18RAP, IL1R2, IL1RAP, IL1RAPL2, IL36R, IL6R, ISLR2, KIT, LAG3, LAIR1, LAIR2, LEPR, LSR, LY9, MADCAM1, MALT1, MILR1, MMP23A, MMP23B, MUSK, NCR1, NTRK1, OSCAR,
PDCD1LG2, PECAM1, PTPRK, PTPRT, SEMA3A, SEMA3B, SEMA3E, SEMA3F, SEMA3G, SEMA4C, SEMA4D, SEMA4G, SEMA7A, SIGIRR, SLAMF1, SLAMF8, TARM1, TEK, THY1, TIE1, TMEM81, TMIGD2, VSIG10L, VSTM1, ZPBP,
ZPBP2

Further genes annotated to more specific terms (72):
LILRA1, PSG9, SIGLEC27P, LILRB5, SIGLEC31P, SIGLEC29P, SIGLEC26P, PSG8, KIR2DL1, LILRA2, KIR3DL3, LILRB2, SIGLEC22P, PSG2, KIR2DL2, SIGLEC30P, SIGLEC20P, CD33, KIR2DL3, SIGLEC21P, KIR2DS4, SIGLEC24P, KIR3DP1, CD22, KIR2DS5,
BSG, KIR2DL5A, KIR2DL4, SIGLEC15, SIGLEC7, KIR3DL2, SIGLEC16, PSG10P, SIGLEC25P, PSG6, SIGLEC5, LILRB3, SIGLECL1, PSG1, LILRA5, KIR3DS1, SIGLEC6, SIGLEC1, PSG7, SIGLEC10, KIR2DS2, MAG, KIR2DS3, SIGLEC9, SIGLEC14,
LILRA3, LILRB1, PSG4, PSG3, LILRA6, EMB, PSG11, SIGLEC8, SIGLEC12, KIR2DP1, PSG5, SIGLEC28P, KIR2DL5B, KIR3DL1, LILRA4, KIR3DX1, NPTN, SIGLEC18P, KIR2DS1, SIGLEC11, LILRB4, SIGLEC17P
